Transcription factor: FKBP4 (FKBP prolyl isomerase 4)
Species: Homo sapiens
Database: TransmiR v3, literature

Activated microRNAs (1):
- hsa-mir-518a-1: placentas;HTR8/SVneo, ChIP; PMID 37132750
